Gene list: GOCC_RESPIRATORY_CHAIN_COMPLEX_IV
Species: Homo sapiens
Database: MSigDB 2026.2.Hs, GO cellular component
Description: respiratory chain complex IV
Exact source: GO:0045277

Members (23):
COX7A2L, COX6C, MT-CO1, COX7C, COX4I1, COX8C, COX5B, COX6B2, MT-CO3, MT-CO2, COX7A2, COX6A2, COX6B1, COX7B2, COX8A, COXFA4, COX5A, MTCO2P12, COX4I2, COX6A1, COX7B, COX7A1, COX7A2P2
